Gene list: abnormality of fluid regulation
Species: Homo sapiens
Database: Harmonizome dataset GWASdb SNP-Phenotype Associations
Description: An abnormality of the regulation of body fluids. (Human Phenotype Ontology, HP_0011032)
Link: http://jjwanglab.org/gwasdb/gwasdb2/gwasdb2/go_trait/HP:0011032
Set type: phenotype
Association: gene-phenotype associations by manual GWAS curation
Measurement: genetic association by data aggregation from genome-wide association and other genetic association studies

Genes (29):
- NFATC2 (nuclear factor of activated T cells 2)
- CRACR2A (calcium release activated channel regulator 2A)
- NREP (neuronal regeneration related protein)
- ALDH1A1 (aldehyde dehydrogenase 1 family member A1)
- LMO1 (LIM domain only 1)
- HLA-DQB1 (major histocompatibility complex, class II, DQ beta 1)
- ITFG1 (integrin alpha FG-GAP repeat containing 1)
- DLG2 (discs large MAGUK scaffold protein 2)
- TMEM100 (transmembrane protein 100)
- CPNE4 (copine 4)
- HNF1B (HNF1 homeobox B)
- ETV6 (ETS variant transcription factor 6)
- PRKCQ (protein kinase C theta)
- ACCSL (1-aminocyclopropane-1-carboxylate synthase homolog (inactive) like)
- ORC5 (origin recognition complex subunit 5)
- IVD (isovaleryl-CoA dehydrogenase)
- SEMA5B (semaphorin 5B)
- DACH1 (dachshund family transcription factor 1)
- BEND6 (BEN domain containing 6)
- RELN (reelin)
- GALNT18 (polypeptide N-acetylgalactosaminyltransferase 18)
- OPCML (opioid binding protein/cell adhesion molecule like)
- PLXNC1 (plexin C1)
- FILIP1L (filamin A interacting protein 1 like)
- RAD52 (RAD52 DNA repair protein)
- GTF2A1 (general transcription factor IIA subunit 1)
- MPDZ (multiple PDZ domain crumbs cell polarity complex component)
- GRXCR1 (glutaredoxin and cysteine rich domain containing 1)
- MTHFD1L (methylenetetrahydrofolate dehydrogenase (NADP+ dependent) 1 like)
